GO term: chaperonin-containing T-complex
Species: Saccharomyces cerevisiae S288C
Database: Gene Ontology annotations
Description: A multisubunit ring-shaped complex that mediates protein folding in the cytosol without a cofactor.
Identifier: GO:0005832
Synonyms: CCT particle; TriC
Parent terms: is a protein folding chaperone complex; part of cytosol
Aspect: cellular component
Evidence codes: IBA biological aspect of ancestor; IDA direct assay; IEA electronic annotation; IPI physical interaction

Genes annotated directly (8):
- CCT2 (chaperonin-containing T-complex subunit CCT2): part of, IPI with CCT6 PMID:15704212; IDA PMID:16762366; IPI PMID:21701561; IEA; 1 more
- CCT3 (chaperonin-containing T-complex subunit CCT3): part of, IPI with CCT6 PMID:15704212; IDA PMID:16762366; IPI PMID:21701561; IBA; 1 more
- CCT4 (chaperonin-containing T-complex subunit CCT4): part of, IPI with CCT6 PMID:15704212; IDA PMID:16762366; IPI PMID:21701561; IBA; 1 more
- CCT5 (chaperonin-containing T-complex subunit CCT5): part of, IPI with CCT6 PMID:15704212; IDA PMID:16762366; IPI PMID:21701561; IBA; 1 more
- CCT6 (chaperonin-containing T-complex subunit CCT6): part of, IDA PMID:16762366; IPI PMID:21701561; IBA; IEA
- CCT7 (chaperonin-containing T-complex subunit CCT7): part of, IPI with CCT6 PMID:15704212; IDA PMID:16762366; IPI PMID:21701561; IBA; 1 more
- CCT8 (chaperonin-containing T-complex subunit CCT8): part of, IPI with CCT6 PMID:15704212; IDA PMID:16762366; IPI PMID:21701561; IBA; 1 more
- TCP1 (chaperonin-containing T-complex alpha subunit TCP1): part of, IPI with CCT6 PMID:15704212; IDA PMID:16762366; IPI PMID:21701561; IBA; 1 more
